Organism: Gallus gallus
Source: Gene Ontology annotations
Aspect: biological process
Evidence codes: IBA biological aspect of ancestor; IEA electronic annotation

Genes annotated directly: involved in, IEA (4):
- BLOC1S6 (biogenesis of lysosomal organelles complex 1 subunit 6)
- MITF (melanocyte inducing transcription factor)
- TYR (tyrosinase)
- VPS33A (VPS33A core subunit of CORVET and HOPS)

Genes annotated directly: involved in, IBA (5):
- DCT (dopachrome tautomerase)
- EDNRB (endothelin receptor type B)
- EDNRB2 (endothelin receptor B subtype 2)
- HPS5 (HPS5 biogenesis of lysosomal organelles complex 2 subunit 2)
- SLC45A2 (solute carrier family 45 member 2)

Further genes annotated to more specific terms (19):
ATP6AP2, TYRP1, ADAMTS9, CD63, AP1G1, A0A8V0ZP65, ANKRD27, AP1M1, OCA2, BLOC1S5, ENPP1, RAB32, HPS3, LOC419080, ADAMTS20, KIT, AP3D1, RAB38, MREG

GO term: developmental pigmentation
The developmental process that results in the deposition of coloring matter in an organism, tissue or cell.
Identifier: GO:0048066
Parent terms: is a pigmentation
Child terms with annotated genes: eye pigmentation (7); pigment cell differentiation (19)
